Organism: Homo sapiens
Source: Enrichr library lncHUB lncRNA Co-Expression
Set type: genes whose expression correlates most with the named gene across public RNA-seq samples
Resource: https://amp.pharm.mssm.edu/lnchub/

Genes (100):
KLHL32, TPPP, CLDND1, ARHGAP21, IPO13, TSC22D4, SLCO1A2, TTLL7, SH3GL3, GNAO1, CNTNAP4, CNP, ELAVL3, PLP1, CHADL, TUBB4A, TTYH2, GPR62, STMN4, GRM3, LGI3, DPYSL5, MAG, PIP4K2A, IGSF11,
FEZ1, FAM107A, SYS1-DBNDD2, GPR37, OTUD7A, PPP2R2B, B3GAT1, HAPLN2, PEX5L, CNDP1, CMTM5, LLGL1, CNTN2, CDK5R1, DNAJC6, TMEFF1, C12orf76, MBP, MAPK8IP1, ABCA2, LMTK1, NKAIN2, CORO2B, ADARB2, CLDN11,
PAQR6, MOG, TYRO3, MAP6D1, VXN, ERMN, ZNF536, MVB12B, OPALIN, H4C7, GDF1, FMNL2, IQCK, CERS1, GPRC5B, PCYT1B, MOBP, PYDC2, NKX6-2, SEPTIN8, SEC14L5, ARHGEF4, GPM6B, CARNS1, DIPK1C,
C10orf90, MTURN, DAAM2, APBB1, ASPNAT, SEPTIN4, SLC5A11, FGF1, PHLPP1, TMCC2, TMEM235, TMEM144, SLAIN1, KCNJ10, CPOX, DBNDD2, PRR18, GNG7, APBA2, AMER2, MSANTD3-TMEFF1, PLEKHB1, ANKS1B, PACS2, OR4M2

Gene set: LINC00486
